Relations of Homo sapiens SIGLEC6 in curated interaction databases, through Pathway Commons

SIGLEC6 interacts with FHL2 (IntAct/BioGRID) [PMID 25416956]; HRAS (BioGRID) [PMID 30639242]; LEP (IntAct/HPRD) [PMID 10428856]; LGALS3BP (BioGRID) [PMID 25320078]; MALL (IntAct/BioGRID) [PMID 32296183]; PAX6 (IntAct/BioGRID) [PMID 32296183]; TCF4 (IntAct/BioGRID) [PMID 25416956]; TLR10 (IntAct) [PMID 25187624]; TLR3 (IntAct) [PMID 25187624]; TLR4 (IntAct) [PMID 25187624]; TLR5 (IntAct) [PMID 25187624]; TLR8 (IntAct) [PMID 25187624]; TLR9 (IntAct) [PMID 25187624]; ZNF655 (IntAct/BioGRID) [PMID 32296183].